Disease: Small for gestational age fetus
Species: Homo sapiens
Database: DisGeNET, all sources
UMLS: C0302511
Class: Finding

Score 0.1 to 0.3 (156):
ACADVL, ACTB, AGTR2, ALB, ASCL1, BUB1B, CLCN4, CNTN1, COL1A1, COL1A2, CTBP1, CYB5A, CYB5R3, DLG3, DMD, DNM2, DYRK1A, EIF2S3, ERCC2, ERCC6, FANCA, FANCC, FANCD2, FANCE, ACSL4,
FBN1, FLT1, GATA6, GCK, GDI1, GK, GPC1, GRIN2A, GTF2E2, HADHA, HADHB, HCFC1, HSD11B2, IGF1, IGF2, IGHMBP2, INS, INSR, PDX1, IRF6, KCNJ1, KCNJ11, LETM1, LRP5, SMAD4,
MECP2, MSX1, MUSK, MYH3, NDP, NPHS1, ORC1, PAK3, PDHA1, PIK3C2A, PIK3R1, POR, PTS, NECTIN1, RBBP8, RET, RPS6KA3, SKIC2, SLC12A1, SPR, SRP54, ABCC8, SYP, TAF13, TALDO1,
TGFB3, THRB, TSPAN7, TSHR, WHCR, NSD2, ZNF711, ZNF41, USP9X, FZD4, TP63, MBTPS1, PHOX2B, RECQL4, CRIPT, ARHGEF6, SKIC3, CEP57, FRMPD4, CUL7, MED12, HUWE1, COQ7, TRAIP, EMG1,
STAMBP, CORIN, TBR1, SIX2, CPLX1, PNPLA6, MID2, IL1RAPL1, PUF60, CNKSR2, IQSEC2, SYNE1, OBSL1, FTSJ1, MTO1, POC1A, SIN3A, AUTS2, FBXL4, MRPS16, PAM16, GMNN, SBDS, FGFRL1, NSUN2,
TMEM70, PPP2R3C, TRMT1, NGLY1, MCTP2, SHROOM4, FAM111A, ZNF335, STEEP1, UPF3B, ALG12, ALG13, CCDC8, SLC9A7, PPP1R15B, WDR73, CREB3L1, CCNQ, RAB39B, DNAJC21, PTCHD1, VPS13B, ARX, UBR1, FLCN,
TAPT1, STOX1, PTF1A, H19, ZNF81, USP27X
